Set: HEL HAEMATOPOIETIC AND LYMPHOID TISSUE
Species: Homo sapiens
Database: Enrichr library Cancer Cell Line Encyclopedia
Set type: genes highly expressed in a cancer cell line relative to other lines
Resource: https://portals.broadinstitute.org/ccle/home

Genes (393):
MMRN1, SIGLEC6, CTSW, CETP, NINJ2, CYP11A1, CLVS2, ACRBP, TMIGD2, VASP, KAZN, TFEC, TTTY14, TGM5, ZNF333, ANKRD55, MYO18B, P2RX1, DNAAF3, LOC285547, IGSF10, GP9, LOC390940, PF4, ADGRE2,
AQP10, ROBO2, JAK2, GART, HBBP1, BRD10, GCOM1, LOC100506025, NXF3, CX3CR1, TIE1, HPGD, ZNF560, NCF4, RBPMS2, NKAIN2, LTF, STATH, NT5M, SIGLEC10, NRXN2, NFE2, C2CD2L, KSR1, C20orf203,
LY6G6F, SLC18A2, TFCP2L1, ZNF792, DEFB124, PEAR1, RBP5, MS4A2, MYO1F, DMTN, TYROBP, ZDHHC21, MAN2A2, PIM1, C14orf39, TRIM15, ZBTB16, KCNE3, RUNX1, MYCT1, PRKG2, TUBB1, KCNK17, TLR8-AS1, HDC,
KRI1, P2RY1, HBG2, LOC100506597, FAM194C, MCM3AP, ZNHIT6, TUBAL3, ITGA2B, RUNX1T1, WNT11, ZNF589, AKAP19, LOC284804, RHEX, TMEM163, NCR3, HFM1, RGS18, PITPNM2, ATP6V0A2, FREM1, TMEM91, CSMD2, ALOX12,
CA3, GFOD3P, LOC100507039, RASGRP4, LOC144571, AMHR2, LOC219731, UROD, IL18R1, CKM, MINAR1, HBQ1, DNM3, STAT5A, ART4, PTGS1, ICOS, ZPR1, MTSS1, HPSE2, GABRA6, ERMAP, ESAM, NISCH, QTMAN,
F2RL2, ICAM5, BEND4, ITSN2, TSPAN32, SAMD14, RXFP1, KLHL6, NOL4L, NAALAD2, LRRC75A, CPA3, SH3GL3, CRB1, APOBR, CARD9, OR7D2, ITK, ZNF541, STON2, TF, PSKH2, GCKR, GJA4, NTRK1,
LOC339524, LOC100506816, HPGDS, TMEM217, BTK, RHAG, GYPE, DOK2, TTN, KEL, FPR3, GP6, ACKR1, RCL1, CNTLN, PPDPFL, DIP2A, LAT, LYL1, PIK3R6, RIPOR3, TAL1, ACSBG2, CRISP3, CFAP210,
SPAG6, AGPAT4-IT1, TTTY10, SPTB, PLCB2, CYTL1, LOC100009676, STK32A, RILP, GDF3, ZBTB11, CATSPER2, RAB37, GAPT, RHCE, HCK, ITLN1, C3AR1, RAB6B, LRRC7, TFAP2E, B3GNT7, HCST, MLLT3, LOC386597,
EPCIP-AS1, GRIK4, FUT1, MYO3B, CR1L, MYLK4, PTGIR, STAT5B, CCDC141, TFR2, STAR, FBXW4P1, ALAS2, RHD, CCDC171, LOC100507410, SHANK3, GMPR, EMID1, NME8, CD200R1, USP44, RIC1, KDR, LINC01590,
PIM2, CD226, SUCNR1, SLC34A1, SOS1, DYNLT5, CSF2RB, GCSAML, CBX3P2, TRIM10, TM6SF1, LOC100506385, PTGER3, LOC100507568, SIGLEC5, MAGI1, ANKRD35, YOD1, AIF1, CALHM6, USP24, FCER1G, CD244, C11orf21, TESPA1,
PSTPIP2, GP1BA, KCNIP2, ARRB1, HAUS6, CTTNBP2, CD84, GFRA2, CD36, TIPE2, DLK1, IRAK3, KRT222, MPL, LOC285084, LTC4S, CCDC169, HESX1, DNAJC6, CA1, MGC14436, GFI1B, N4BP2L1, CA13, GYPA,
FEV, HYAL3, ZNF662, PRKCQ, GRAP2, AGER, LDLRAD4, FHL3, CFAP161, NOSTRIN, ADCYAP1, COL6A5, INKA1, LOC100652904, LOC388588, CARD8, PLVAP, GPR85, NPY1R, PLEK, CCL23, MPIG6B, CDH26, GNG8, GCM2,
ASH2L, LOC100505702, ANK1, PLCH1, FLT4, PIN1P1, LOC91948, GPR158, HBE1, RPUSD4, SLA2, HOXD13, GGTA1P, ADRA2A, PECAM1, SEMA3G, LOC100130691, LOC439949, VWA5A, SAMSN1, WT1-AS, LOC728537, KLRG1, APLNR, LINC00028,
ARHGAP9, GAB3, HEMGN, SELP, BIN2, ACSM3, ABCC4, PRG2, FCER1A, GATA2, SLC6A19, GYPB, TRPC3, EPB42, RGS9, ICAM4, TIAM1, LY6G6D, MYL4, LOC100507311, CD4, LST1, SLC45A3, IL7, MS4A3,
CFAP45, MEX3B, MYLK3, UTY, HBB, LCP2, RLN2, NCR1, PCNT, PNMT, SLC4A5, STXBP5, LOC100507392, SIGLEC16, CMTM5, CD33, ZNF202, SPTA1, LOC286367, KLF1, UROS, HINFP, SIGLEC11, GP5, SLC30A10,
ASIC4, CBFA2T3, LOC100507462, STARD8, CD300LF, NBEAL2, CRYGD, HBD, STAB1, CNBD2, GATA1, XIRP2, LOC257358, MLC1, LINC01565, DRC12, SLC11A1, TTC39B
